# Stickler syndrome

Organism: Mus musculus
Source: Alliance of Genome Resources disease annotations
Evidence codes: IEA electronic annotation; TAS traceable author statement

A syndrome that is characterized by a distinctive facial appearance, eye abnormalities, hearing loss, and joint problems.

Associated genes (5):
- Col2a1 (collagen, type II, alpha 1): implicated via orthology, IEA based on COL2A1 (Hsa)
- Col11a2 (collagen, type XI, alpha 2): implicated, TAS (Col11a2<tm1Mne>) PMID:11668593
- Col9a1 (collagen, type IX, alpha 1): implicated via orthology, IEA based on COL9A1 (Hsa)
- Col9a3 (collagen, type IX, alpha 3): implicated via orthology, IEA based on COL9A3 (Hsa)
- Col9a2 (collagen, type IX, alpha 2): implicated via orthology, IEA based on COL9A2 (Hsa)

Further genes annotated to more specific terms (1):
Col11a1

Identifier: DOID:0080046
Parent terms: is a syndrome; is a connective tissue disease
Child terms with annotated genes: Stickler syndrome 2 (1); Stickler syndrome 1 (1); otospondylomegaepiphyseal dysplasia, autosomal dominant (1)
